# pyoderma gangrenosum

Organism: Rattus norvegicus
Source: Rat Genome Database disease ontology annotations
Evidence codes: ISO sequence orthology

An idiopathic, rapidly evolving, and severely debilitating disease occurring most commonly in association with chronic ulcerative colitis. It is characterized by the presence of boggy, purplish ulcers with undermined borders, appearing mostly on the legs. The majority of cases are in people between 40 and 60 years old. Its etiology is unknown.

Genes annotated directly (9):
- Il2ra (interleukin 2 receptor subunit alpha): ISO from ClinVar PMID:23261300
- Masp2 (MBL associated serine protease 2): ISO from ClinVar PMID:25741868
- Mc4r (melanocortin 4 receptor): ISO from ClinVar PMID:10199800
- Mefv (MEFV innate immunity regulator, pyrin): ISO from CTD PMID:27106250
- Mmp2 (matrix metallopeptidase 2): ISO PMID:21658319
- Mmp9 (matrix metallopeptidase 9): ISO PMID:21658319
- Nlrp3 (NLR family, pyrin domain containing 3): ISO from CTD PMID:27106250
- Nod2 (nucleotide-binding oligomerization domain containing 2): ISO from CTD PMID:27106250
- Pstpip1 (proline-serine-threonine phosphatase-interacting protein 1): ISO from CTD PMID:27106250

Further genes annotated to more specific terms (1):
Il1b

Identifier: DOID:8553
Parent terms: is a pyoderma; is a chronic ulcer of skin; is a vascular skin disease
Child terms with annotated genes: PAPA syndrome (2)
